# HT1080

Organism: Homo sapiens
Source: Harmonizome dataset BioGPS Cell Line Gene Expression Profiles
Set type: cell line
Association: gene-cell line associations by differential expression of gene across cell lines
Measurement: gene expression by microarray

High expression (940):
RPL28, GOSR2, FPR2, DRD5, ZNF473, ERCC4, GPR87, HSPBAP1, CAMK1D, ABL2, GFPT2, BAGE, ZNF550, CES3, ADPRM, IL11, ZKSCAN8, TAF1, HSD11B1, HRH1, IL12A, OSGEPL1, SMIM7, DOCK9, ROBO4,
TREM1, UCN, KLHL29, SSX3, GDAP2, ARK2N, DIS3, IL24, AOC2, KRABD4, EDA2R, C5AR1, INHBE, XPO4, LPCAT3, TXLNGY, TTC4, LIPT1, OLAH, AAGAB, ZNF586, TBL1X, CCZ1B, AGO3, KLF2,
TIE1, GAGE1, SP140L, ZNF136, MTMR11, LINC00115, OGFOD1, MTF1, NLRP1, HMOX1, WDR5B, DDX18, ZNF14, UTP6, EIF1, IFT20, RPE, TXNL4B, SLC35E1, GGNBP2, ZPR1, ZNF35, TMEM268, CDK4, RNF7,
BBS10, TRIAP1, EIF3I, PDCD11, ZC3H15, RIOX2, MARK3, TTC17, ZBTB43, FAM168B, NR3C1, ANAPC13, RNF41, PTPRE, MAD1L1, NUP58, EFL1, INTS12, PUS3, ZNF710, SNHG32, TAF9, STAM2, ZNF148, ZBTB40,
FAM114A2, AEN, TSC22D1, SIRT6, RPS21, WDR3, BBX, CDC37L1, ZNF274, POLR1F, PPP1R15A, PHC1, BRAP, TAF1D, CFAP45, PSMD14, MED1, UBE2G2, ITSN2, ZNF202, RNF220, RIPK1, RINT1, TBK1, PARP4,
SLC25A36, OGT, TBC1D15, CEBPZ, MAK16, DIAPH2, PAK1IP1, KRT10, RRN3P1, CSRNP2, TOR1B, NXT2, RAX, CALCOCO2, KLHL18, KDM7A, TNPO1, RRN3, N4BP2L2, DHRS2, MTRF1, MMP1, DSC1, SIRAL2, PGPEP1,
FUT1, SPRR2B, ZFP69B, TMEM204, MAOA, HTR1D, DCAF16, KCNJ15, ZNF112, HBE1, C3AR1, TRAF1, FHOD3, CSTA, ADGRE2, OTUD3, VCX2, CCNT1, PTCD2, MDM2, CCR2, SLC66A1, R3HCC1L, HCFC2, RUFY2,
PTPN22, ZNF235, GNL3L, IL1B, NXF2, RASA2, RBBP5, NALF2, DDX3Y, ADTRP, ELK4, RSL24D1, TRMT13, ZBED8, ZNF426, ZNF609, MAPK1IP1L, NCBP2, ARFGEF2, NAA15, CTAG2, AKAP11, CRIPT, ZNHIT6, ZNF562,
UBXN7, RARS1, SGPL1, ABHD5, SEL1L, RABGGTB, PRKAR2A, RLIG1, PEX12, UBIAD1, POLR1D, GOSR1, ZNF551, RRAGA, RTL8A, HIVEP2, SNAPC1, MTRR, EMG1, VPS53, LYSET, NAXD, TFCP2, MOAP1, KLF10,
CSNK2A2, PUM3, SDAD1, STK4, METTL8, NOC3L, NOAZFP, ZNF12, RAE1, VEGFA, FERRY3, EBNA1BP2, CCNH, AKAP8L, RIOK3, PPP2R2A, YRDC, HEATR6, AHSA1, TSLIG2, M6PR, TXNIP, TSR1, LAMTOR3, TAF1A,
ZBTB39, ZNF143, CIAO2B, MAP2K1, MFAP3, NOP10, TRIM13, LRRFIP1, C19orf53, ARIH2, TOX4, SRP19, PPFIBP1, NARS1, RSAD1, TIMM9, NIP7, TBC1D12, WDR12, FOXJ3, USP36, CHAC1, ZFAND6, RNF17, CDC37,
GSK3B, DDX31, CC2D2B, SAGE1, H1-4, DMBT1, TMEM260, RPAP2, PLAC1, DOCK3, ADGRL4, STX1A, KRT81, SPINK1, TPTE, CT55, ZNF227, SOHLH2, PLEKHA8P1, SETD6, SND1-IT1, ALLC, STARD13, SSX1, GAGE3,
MCC, CNTLN, CHM, STRAP, GPATCH2L, DGKG, SSX5, MAGEA11, RPL37A, TNFRSF9, ANKRD11, SENP5, PANK3, ZNF222, NUFIP1, TWNK, PGF, UGGT2, NEAT1, KIAA0753, ZMAT3, RNF113A, KPNA4, SPATA2, IQCB1,
SLC35G2, H1-2, ZNF134, AQR, UBL5, DDX19A, EIF5B, COG5, TIGAR, NBR1, JAK2, METTL3, PRPF18, RPS4Y1, CALCOCO1, SYNJ2BP, RBM12, SRPRB, GNL3, TAF13, ARMC8, RPL34, SMAD5, MTMR6, NMD3,
KPNA1, TEX10, MPHOSPH8, POLG2, CNOT4, MRPS33, NFIL3, MAGEA3, CSNK1A1, RPL23, MARS1, CREM, RPL31, SIKE1, MYCBP2, GOLGA8B, ETF1, DGKA, PRKAB2, SESN1, SUPT7L, SLC25A37, RPL36, IDI2-AS1, GAR1,
SERPINB8, ITPR1, CDC123, MRPS31, PVR, DPH5, FAM131A, ANKRA2, PIGH, TSPAN31, PYROXD1, EIF2S1, MAGEB2, PFDN2, GLT8D2, NECAP1, WDR48, C2orf42, HMGA2, KDM5A, N4BP2L2-IT2, SSBP1, ZNF749, PAX9, CYP4F3,
RUNX1-IT1, ZNF175, TAGLN3, SYNE1, RAI1, UBQLN4, PI3, PORCN, CCL4, LHB, ZNF79, RABEPK, WAPL, ZNF573, RBM41, GPHN, SPECC1L, EEF1AKMT3, EIF4A1, RACK1, ZWILCH, DNAJC3, CRBN, DUSP5, BZW1,
KHDC4, CLNS1A, TM7SF3, LARS1, BCL2L2, FTSJ3, ZBTB38, ELK3, GHITM, ITGA2, TES, BCAR3, PMS1, RCHY1, TNFRSF10B, ESF1, GNB5, EIF2B1, PRPF19, THAP1, NPR2, MAGEA12, AKAP8, LONP2, SDHD,
RALGAPB, MRPS16, UBE2B, RER1, HBEGF, GOLGA8A, IPO7, TTC31, RABGAP1, GATAD1, OXSR1, HES1, ZNF211, GSTO1, TTPAL, SLC39A14, GTF2A2, HIF1AN, PDCD2, SMUG1, CCDC6, GOLGA4, PISD, IK, AVEN,
KPNA3, SYF2, LSM12, PURA, WBP4, RPP40, PPP4R3A, COA7, PROSER1, PSME4, SERPINB2, ATF3, FER, AP3M2, PRPF4, BUD31, SEC23IP, IL2RB, SUPT3H, ABCB4, TTTY15, SNCAIP, FBXO42, SH2D2A, CYP1A1,
CAB39L, AJAP1, E2F4, SERPINB7, DGKI, DNAJC22, GFOD2, TFAM, OGA, CYP20A1, NECAP2, ZNF654, ZNF557, IGF2BP2, ZNF224, ZNF419, RHOB, RUNX1, FASTKD2, LTA4H, SUPT4H1, NME6, NUP37, SF3A1, KIN,
MINDY1, SNX1, ZNF225, LIAS, BNIP2, KLF7, STK24, DDX27, TSG101, CCDC28A, RPL21, NUDT9, COL13A1, ABRAXAS2, ATXN3, PLEKHB2, OSBPL11, MBD1, THSD4, ZNF484, PHC2, SNRNP35, ERC1, GART, TBC1D2B,
STX16, MFN1, TMEM230, NAMPT, CCNL1, RBM39, SLC7A1, GTF2H2B, RAB21, PCID2, MYNN, AMD1, RAB11FIP2, STAG1, UVRAG, ZNHIT2, CDK7, UEVLD, TIMM23, NR1D2, HGS, FBXW2, ISCU, TRIM33, ASCC3,
POMP, DLEU1, EXOSC5, RNMT, REXO2, TSC22D3, ARPP19, NAP1L1, RSRP1, CCDC51, MAGEA6, ABTB2, LRRC49, NOTCH4, PLXNA2, ACOX2, ZNF124, SLC1A3, CSF2RA, STC1, SULT1C2, FAM120C, ZNF33B, RPL12, PTPN11,
PSAT1, SLC25A6, ZNF23, HADHB, VRK3, HINFP, NUP160, KIAA1549L, SRP54, WDR37, NAA50, TRIT1, FBXL18, NOP16, CLEC11A, LAMP5, YKT6, PRKCH, PGS1, TPT1, CDCP1, MTNAP1, MTMR9, PIBF1, H1-0,
RPS29, SNHG3, GOLGB1, ANOS1, CATSPERB, HSPA4, SERINC3, GPS2, ZNF3, SP100, CLINT1, KARS1, ADO, TCEA1, LPP, DPM1, AASDHPPT, INTS6, PLAGL2, PSMC4, JOSD1, ATP13A3, TOP1, PIAS1, WDR45,
EIF4ENIF1, CNBP, ASNS, PICK1, RAD1, DEFA4, MSL2, RASA3, NRBF2, CLP1, PDCD10, SREK1, GTPBP8, NGDN, SLC33A1, IRAK1, S100PBP, UBE4A, MSX1, ASXL2, ZNF544, ELP3, C2orf68, IPO8, GTF2H3,
RAB3B, H2AC25, GTPBP2, GPATCH8, NDUFAF7, MKLN1, TMEM39A, MED6, TRIB3, NPIPB3, SLC1A5, ORC4, UBXN6, PAFAH2, UBE2W, EIF2B2, WAC, GDAP1, TRBC1, C11orf71, STAG3L1, TRHDE, GDPD5, CDH13, ADGRE1,
GPR65, PSTPIP2, IL1RAPL1, BEST1, POLR2H, ZBTB25, DFFA, ING4, MNAT1, SDF2, SERP1, ATP2B1, PRKAB1, CELF1, SLC25A38, NEDD4L, RLF, MRPS22, UQCRH, SCFD1, ATM, GRAMD1B, HEMK2, SF3B2, KIF3A,
DYRK3, SETD3, HSPA9, URB2, TRIM23, DGUOK, PRMT3, CEBPG, GTF2E1, EHD3, ANKRD28, NOP2, SETX, THADA, COA1, MAP3K2, PREX2, INTS15, DRAM1, DHX8, COPS7A, FAS, BRAF, TIAL1, XBP1,
PUM1, CDV3, SNU13, PRRC2B, KLHL9, OARD1, WIPF2, EXTL2, VENTX, ARCN1, PPM1A, RBCK1, ARHGEF7, GABPB1, PCYT1A, SH2B3, RAB5A, SPX, NAP1L2, PNISR, TTF1, RPS19, SATB1, UPF3B, PCNX1,
TEFM, HHAT, TIMCC, CRK, NCDN, GORASP1, NTM, INPP5B, TOP3A, HIPK3, EFCAB6, XPOT, TEAD1, EIF5A2, SNORA21, SEC24C, ZNF264, APBA2, RUNX3, ELP6, CREB5, RCL1, IL1A, DHODH, GADD45A,
EIF6, SNW1, RIC8B, CTH, RPL17, VAMP7, ATG12, RPS16, XIAP, EIF3D, GMEB1, PANX1, FKBP14, DICER1, TNKS2, METTL18, DRD4, VEZF1, RBM5, BCAT1, TTI2, ARG2, DCTN4, TPP2, RPP14,
GNPDA1, ZNF394, RPL36A, TTLL3, NUP107, MXI1, DNAAF2, DDX47, TRIM44, KLF9, ZNF45, RRP12, ZMYM2, SRGN, TREM2, AREL1, PCNP, MINPP1, NIF3L1, AP2S1, DUSP12, SHBG, CDH4, POLR2B, RPLP1,
TMEM168, CTBP2, SLC36A1, UFM1, MAN1A2, AIMP1, GK3, ZNF195, AFTPH, CEBPB, CMTM6, POFUT1, PARD3, SMAD2, GFPT1, BMS1, UCHL3, CCDC15, PSMD7, CHIT1, MTHFD2, WASHC4, HMX1, ERGIC2, E2F6,
PCBP2, ETV6, CLDN15, RSRC2, ZNF280A, MCTP1, RTN1, C10orf88, FICD, DYNC2H1, NOL6, HOXD11, CCDC91, RFK, MCFD2, RPS3A, AKAP10, TRIP11, TMEM158, EBLN2, PID1, MAT2A, APTX, GTF2H1, DKC1,
SPAG9, EIF3K, DMAC2, DIMT1, CDIP1, TOPORS, NABP1, SSTR4, MAST4, UBA5, TGDS, DPF2, CIAPIN1, ZNF384, NAA35, RORA, GABARAP, TAF4B, TIMM8A, THAP11, LRCH1, STXBP6, ATG101, ATP6V1A, IFNA10,
BCL2L1, SCG5, AP1AR, ADAM17, KDM4A, SYT12, ZNF37BP, TMEM87A, PICALM, PRKCI, YY2, NOP53, PSMB5, SMAD3, SF3A3

Low expression (777):
MID1IP1, ESS2, BCL9, ERCC8, MYD88, MXD4, SCNM1, KPNA2, CRELD2, CTPS2, SPAG5, PC, RAC3, CHMP6, PFKL, HADH, SLC20A2, AURKA, SNRNP25, RECQL4, PMVK, SOD1, MRTFB, DCTPP1, GOLPH3,
TMEM134, G6PC3, CDCA3, NDUFA7, UNC45A, MAPK3, IFI30, TECR, PMF1, ALDOA, BIRC5, INTS3, IQCE, PGRMC2, TSC22D4, PAQR4, HMGN1, TBCD, CCDC92, POLE, MRPL9, SLC75A1, EPHB3, CTSC, PPARG,
FDPS, TCF25, SLC2A4RG, CKS2, NCAPG, DHRS1, INF2, CDKN3, NINL, HSF1, KIF20A, ABCA2, DDRGK1, CACYBP, CLPB, PSRC1, CCNB1, RBL2, AMBRA1, CNTNAP1, LSS, MED16, ZNF428, ZNRF4, MTHFSD,
VPS28, MBIP, ATP5PD, CENPA, KIF18B, THAP7, G0S2, NELFB, CAPNS1, MTMR1, CRIP1, FKBPL, SNRPA, CDCA8, TCTN2, SLC25A1, IDH2, CHAF1B, SRSF2, GTF2H4, LAMC3, CFAP410, BCL7C, MIA3, POMT1,
CIT, C8ORF60, TNNT3, SOX12, STARD7, RACGAP1, ZNF318, SGSH, ACAA1, CDC25B, ATP5F1D, CMTR1, SUV39H1, CDR2L, FLOT1, DGCR2, B3GNT1, GSTZ1, FHIP2B, NCAPH, SNTA1, MAN1B1, KANSL3, PDIA4, SUB1,
ENDOG, ARL6IP1, SPC25, KLHL22, PPDPF, TTLL1, LAMTOR2, SARAF, RRBP1, FOXM1, KIF22, ARF5, DCPS, IFT27, MBTPS1, ISOC2, RAB40B, SARS2, FBXO9, PIN1, STRADA, ING2, DECR2, ILF2, SLC38A10,
RAB11A, CDK10, GTF3C1, SLC38A1, SLC38A12, BUB1, STAU2, DLGAP5, GSTM4, ABHD3, RNF146, LMAN2L, NUSAP1, SUCO, CUTA, SPINK4, ZNF76, FAIM, STK16, RBM15B, HNRNPA2B1, KRCC1, LRP3, IRF7, MYH11,
SLC16A8, ASL, ABCC1, ASPM, PCNT, UBE2C, KIF15, RPA3, TALDO1, ENTPD6, RBM14, CASP9, SCAMP2, HMGB3P1, PNMT, GTSE1, RRP1B, CDK2AP2, CASZ1, CYB5R1, CENPU, TACC3, AAMDC, CNNM3, ADGRB2,
ABHD11, POLR2I, GUSB, GTF3C5, INPP5E, FASTK, MYO1F, HSPB1, EHMT2, E2F8, ATP6V0E2, DAG1, DCAF6, MAPK7, MRPS15, FBXO5, PASK, RASSF7, TCTN1, ARMC1, CDC45, PTPRA, GPRC5D, CDH18, CRAT,
SUN2, NDUFV2, KRT6B, RPL39L, POLA2, ADD1, MMP8, LMBRD1, BSCL2, NAGA, ATP6V0A1, CTNNBIP1, SLC30A9, MSRB2, TRADD, NOD1, KIFC1, HMGN2, RUSC1, INCENP, COMMD4, CENPB, ACO2, TATDN2, FAM193B,
KIF2C, PRC1, CD9, RAD9A, KIF11, ANTKMT, SCARA3, TMEM50B, UBE2S, LMF2, TSR2, DBI, PGAP2, PEX11A, DDX23, KIR2DL5A, DNM2, CLTC, S1PR4, HGH1, HJURP, PRODH, TMEM165, TBC1D10B, CCNB2,
ARPC5, CCNO, PREB, DYNC2I1, PPP2R5D, PRKACA, MCUR1, RAD54B, NDC80, NSDHL, SFPQ, CABYR, GRHPR, SGK2, ERI3, RHOBTB1, ACSF2, MKI67, RIOX1, CENPO, TSPAN13, MCM5, SDHA, MSRB1, SLC39A1,
LMNB1, CBY1, FAAP100, FDFT1, PAFAH1B3, EMC9, PIMREG, SDHC, RIDA, TOP2A, RPN1, ENOSF1, GET1, SRSF3, AP2A2, METTL1, NRGN, NEK2, PZP, NOS1AP, STOM, HTATIP2, PSMA2, ATP13A2, HOOK2,
CIC, SEMA4C, P4HTM, STMN1, TMEM14A, STRA13, MAST3, DOLK, KIF14, CBX3, MPC2, NRF1, NPHP4, NOL3, KIF4A, RMI1, GCA, ZDHHC24, PPOX, MAFK, HLA-F, TREX1, FH, ZFAND5, NDUFV1,
HMG20B, CCNA2, RNPEPL1, PLCG1, GPAA1, ASH2L, ELOVL1, CPT1A, NDUFC2, UBL4A, PTH1R, NELFA, MICB, CNP, HAT1, PITPNM1, IVNS1ABP, MAD2L1, TPGS2, CENPF, FANCE, ACOT13, RPA1, ANP32E, ZNF764,
GPSM2, GAPDH, CMC2, PEX10, COX6C, RP2, PDXDC1, GPX4, PPP2R3B, MLST8, ACAT2, NUDT6, CPT2, MRPS7, SEM1, SH2D4A, DOK5, MARCKS, DEXI, CHRNG, TMEM63A, HDAC11, CD81, CEP55, R3HDM2,
SMARCAL1, P4HB, TMBIM4, HNRNPDL, PI4KB, GLUL, RCN3, EIF2AK3, SLCO2A1, STIL, OR7A5, SKIC8, SGF29, KIF23, SRP9, MZT2A, MUM1, TSR3, TOP2B, SUMO4, ZDHHC13, ASRGL1, ZFP36L2, ATP6V0B, GUK1,
MRPL23, SHMT1, CDC20, LLGL1, UROS, EVA1B, GBA1LP, TMEM94, NIPSNAP1, ARFRP1, HMMR, DGAT1, DCAF11, JTB, UGP2, SNRPD3, APH1A, UPK3B, PPP6R2, TRAPPC14, NCAPD2, TRMT5, ERMAP, VPS16, ASF1B,
COG4, COX5A, SPTBN1, MACO1, GTF2I, CIB1, BAD, TNNC1, VWA1, TELO2, MXD3, NPRL3, NECTIN2, NPTXR, PBK, SREBF1, TDRKH, DHCR24, USP22, CPQ, MCM6, ERCC6L, SYNGR3, STEEP1, ZMYM3,
P2RX4, PCYT2, DHFR, SQLE, MZF1, YWHAZ, ACTG1, RBMX, TTK, GMNN, TMEM160, ACTB, YJU2B, KLHL36, MAGED1, ADM, HMGCS1, KRT31, GRAMD4, GALNT2, PTPN6, SCARB1, ELOB, PDE6D, PIDD1,
CALM3, MDC1, DSTNP2, HMGB3, ZC3H4, UCP2, HMGN3, GSTM1, RFX2, MKNK1, CCS, RANBP9, NUCKS1, PPP1R3D, GGA2, IDH3G, PLEKHJ1, SNRNP70, MSH2, MYO5C, CLN6, RALY, FAHD2A, LILRB4, IQCK,
LIG3, NCSTN, CA11, LGALS9, KIF16B, DTYMK, CDKN1B, LDHA, SHCBP1, ACSS3, CYP51A1, ALDH6A1, CER1, ATP5MC3, H2AZ2, B3GNT4, FANCI, GPRC5C, UGDH, LMAN2, CCL7, PHTF2, QARS, SLC4A2, COQ2,
UQCRB, HDAC6, POLD3, ARHGAP11A, C6orf15, GCAT, THOC6, CARHSP1, WFS1, NLRX1, EGLN2, NAGLU, HNRNPUL2, SNX4, PLK4, CENPN, SUN1, FLRT3, PGLS, FRAT1, ZNF219, DUS2, NDUFS6, TUBB3, TST,
LYRM9, RPS6KA2, SOX11, C1QA, CDK5, NDUFC1, MAP3K11, SNX10, TMPRSS4, PIR, GGH, PLCB3, ZNF408, PIP, S100A1, ELOVL5, PPA2, PIGV, HNRNPD, MAN2B2, SLCO2B1, NME3, BTBD2, NENF, GPR137,
GNAL, PRMT2, HAGH, CD1C, PAGR1, SBF1, ATP6AP1, ATP6V0C, VASH1, PPIA, RUSF1, CHST12, NCAPG2, SKP2, ADISSP, PTDSS2, MRPL28, HLA-G, PCSK7, PIGO, MTMR4, STK25, FIP1L1, POLD2, SDHAP1,
CDK1, TMEM80, CYC1, EPHX1, DOP1A, FLJ11292, TBL2, SNRPA1, ARFGAP2, IFNAR2, DPY19L2P2, CKS1B, ARHGEF10L, CENPM, ZC3H3, CYTH2, CSTF1, EBP, COL1A1, MOSPD3, UBE4B, COL18A1, PSMC3, EWSR1, CYB561,
FBXW4, SARDH, KHK, GYPC, TPX2, PGAM1, MTFR1, ZNF184, SIRT5, ARPC1B, EFS, DHCR7, FIS1, PAF1, FASN, LPAR2, PLCB1, GFOD3P, IGFBP5, AURKAIP1, TTC13, RPGRIP1L, TM7SF2, ADCYAP1, TAF15,
GPR19, MEGF8, GRK6, HS6ST1, ERG28, THOP1, SH3YL1, TRAF4, ARMC7, FEM1C, NHERF1, GINS2, ACOT7, HLA-C, ELN, CYBC1, PLSCR3, COA3, PLAAT4, KBTBD4, ACLY, PCBD1, HRAS, ITSN1, ARHGEF9,
PLK1, FOXRED2, ANAPC15, SLC17A9, ALG6, AKT1, PTDSS1, PIGP, PSMD3, AURKB, GCDH, ENTREP3, SLBP, HLX, SOAT1, FPGS, BAG1, HACL2, CDKN2C, SFT2D2, TLX2, STUB1, GRPR, PDCD5, MATN2,
CCND3, APH1B, OGFOD3, VBP1, DONSON, GLA, HERC5, PIN1P1, TK1, SNN, HMGB2, DSG3, SDF2L1, CASKIN2, PRODH2, COG7, TMSB10, PPP1R37, FZD1, CTBP1, DYRK1A, FIG4, CGREF1, PRDM5, TFF1,
ACD, IMPA2, CCDC22, TEX264, SSNA1, MMD, UBA6, EMD, AKR1C1, GTF2A1, GPR27, ABHD8, TRAM1, CYBA, YIF1A, FANCG, CBARP, PCDHA9, MAVS, OSR2, PLOD1, TOB1, IKBKE, NIT1, OAS3,
ID2, MAST2
